# ZNF208 (zinc finger protein 208)

Organism: Homo sapiens
Source: ChEA3 tissue library, adipose
Content: genes co-expressed with the factor in samples of this tissue

Co-expressed genes (300):
BAZ2B, CAPS2, CTD-2554C21.2, CCDC30, FGF13, AKR1B15, ERVW-1, KCNV1, WHAMMP3, ZNF493, IGFL4, ZNF471, EFHC1, CCDC148, MPV17L, ZNF675, GALR1, RP11-646I6.3, GADL1, ZNF814, TPH2, ZNF429, RP11-124L9.2, B4GALNT2, CHMP1B2P,
SHPRH, CCDC171, HSD17B2, ADAM32, INO80C, ZNF670-ZNF695, SMAD2, ERVFRD-1, ZNF141, ZSCAN30, ZC3H6, CFAP69, DIP2C-AS1, AGO3, NOPCHAP1, ZNF280D, FBXO15, MTRFR, ZNF347, RDH16, MAGI2, INO80D, KMT2C, SLFN12L, MDM4,
RP11-536C10.3, CYB5R4, ACSM2A, GLB1L3, ZNF264, SMG1, ATP10B, CCSER1, ANKRD20A19P, TEX9, RP11-9J18.1, ZNF611, INTU, POTEC, C4BPB, C12orf60, REL, RP11-386I23.1, ALG11, CCDC122, OPRM1, ZNF782, EPPIN, MYLK3, KYNU,
RP11-484L7.2, KIAA2012, CSMD3, KMT2A, NFAT5, ZNF470, HTRA4, ZNF708, TCAF2, UTRN, CFLAR, MYCBP2, DMD, CTD-2311M21.2, DYNAP, SYNE2, EYS, ANKRD36B, CHP2, CYP46A1, LPP, FCRL5, PCM1, GOLGB1, DPY19L2P2,
BX004987.1, VPS13B, ASH1L, ZNF519, DDHD1, DLEU1, PATE4, ODF2L, NOTCH2NLA, PLEKHA5, CCDC125, FAM135B, TIGD1, XRCC2, POTEI, ATF7IP, TTC34, UGT1A1, CHD9, SOX5, UNC80, RP5-1063M23.3, MAK, SBF2, CCDC169,
WDPCP, EPC1, MYORG, PPP2R2B, UBN2, RP11-749H20.3, HTN1, CYB5R5, EFCAB6, CATSPERB, DIAPH2, MBD5, RP11-203I2.2, ZNF91, NBPF9, CARINH, AC008072.1, TULP4, USF3, FBXL2, PHF3, ZNF667, RP11-551L14.4, SPINK9, TTN,
ANKRD36BP2, HERC1, RBM28, THSD7A, CCDC90B, ZNF765, ANKRD20A3P, NFIA, CYP4A11, RPAP2, LHFPL5, ZC3H11D, LRRC37A3, ALMS1, CCDC144A, ABCA6, CMSS1, MCM9, DNM1P51, BLTP1, SHISA9, ALOX12P2, BMS1P1, PDE6A, ZNF19,
CYP3A5, AKAP9, SCG3, LINC02898, FAM47E, TAF1, EPB41L4A, SPEF2, CTCFL, ABCC9, NRDE2, ZNF431, CEP152, ZNF292, MAPKAPK5, NWD1, CRYBG3, RP11-453N18.1, TMEM236, KAT6B, TSPAN19, MCPH1, RP11-15J10.8, SPATA6L, PRDM7,
ANXA13, PCDHB13, ZBTB37, BDP1, RP1-76C18.1, ACSM2B, ABI2, CFAP251, AC156455.2, PGM5P2, WTIP, FMO5, AP000769.1, ASB3, RP11-455G16.1, SPDYE16, PLEKHM3, SLC22A25, CSPG4P12, GAB1, NPIPB4, SSBP2, KALRN, CEACAM8, ZNF891,
FAM228B, ZNF737, RP11-454F8.2, KLRD1, LDHAL6CP, SCAPER, ASB4, NPAP1, NIPBL, L3MBTL1, ADGRF1, HECTD4, ARID1B, KANSL1, CFL1P1, LRIG2, RP11-10O17.1, NFX1, BPTF, ZNF780A, UHRF2P1, SERPINA10, VPS13C, HMBOX1, ADCY2,
DNAL1, PEAK1, SCAND2P, SSTR2, NF1, OPRD1, TUT4, CECR7, ZNF529, PCDH9, PFN1P2, LYST, STK3, FRK, DRC8, RP11-308D16.2, ZNF808, ZNF562, STK33, SFT2D2, ZNF587, CCDC38, IQCF3, KANSL1L, CCDC144BP,
ALPK1, RP11-1023L17.1, DNAH7, GPATCH2L, CPLANE1, SPTLC3, OR11A1, IYD, NSD3, TSEN2, KCNB1, PHC3, PUS7L, HELZ, ZNF407, NHSL2, CLN5, ARL17B, SZT2, ACSBG1, BCAS3, PRDM2, BEST3, SPDYE5, AK9
